Vaccinia virus Ankara soluble and cell surface interferon-alpha/beta receptor
Homo sapiens, Enrichr library Virus-Host PPI P-HIPSTer 2020

Set type: human proteins that interact, or are predicted to interact, with a virus or viral protein
Resource: http://phipster.org/

Genes (88):
- HLA-DQB2 (major histocompatibility complex, class II, DQ beta 2)
- MERTK (MER proto-oncogene, tyrosine kinase)
- FCRLA (Fc receptor like A)
- ESR1 (estrogen receptor 1)
- TRIB3 (tribbles pseudokinase 3)
- SIGLEC6 (sialic acid binding Ig like lectin 6)
- KAZALD1 (Kazal type serine peptidase inhibitor domain 1)
- STAT1 (signal transducer and activator of transcription 1)
- LILRB2 (leukocyte immunoglobulin like receptor B2)
- YWHAG (tyrosine 3-monooxygenase/tryptophan 5-monooxygenase activation protein gamma)
- UNC13B (unc-13 homolog B)
- PDCD5 (programmed cell death 5)
- NRG2 (neuregulin 2)
- CD8A (CD8 subunit alpha)
- HLA-DRB3 (major histocompatibility complex, class II, DR beta 3)
- CEACAM16 (CEA cell adhesion molecule 16, tectorial membrane component)
- A8MT79
- HLA-A (major histocompatibility complex, class I, A)
- PALLD (palladin, cytoskeletal associated protein)
- CEACAM21 (CEA cell adhesion molecule 21)
- PPFIA4 (PPFI scaffold protein A4)
- EGFR (epidermal growth factor receptor)
- ARRB2 (arrestin beta 2)
- SFN (stratifin)
- SRC (SRC proto-oncogene, non-receptor tyrosine kinase)
- LRRC24 (leucine rich repeat containing 24)
- FN1 (fibronectin 1)
- ROR2 (ROR family WNT receptor 2)
- APP (amyloid beta precursor protein)
- PPP3CB (protein phosphatase 3 catalytic subunit beta)
- HLA-C (major histocompatibility complex, class I, C)
- IFNA21 (interferon alpha 21)
- PPP3CA (protein phosphatase 3 catalytic subunit alpha)
- IFNE (interferon epsilon)
- SMAD3 (SMAD family member 3)
- IFNA10 (interferon alpha 10)
- LILRB1 (leukocyte immunoglobulin like receptor B1)
- FLNA (filamin A)
- IFNA5 (interferon alpha 5)
- ESAM (endothelial cell adhesion molecule)
- CRTAM (cytotoxic and regulatory T cell molecule)
- IFNA4 (interferon alpha 4)
- TTN (titin)
- IGSF5 (immunoglobulin superfamily member 5)
- EP300 (EP300 lysine acetyltransferase)
- VSIG10 (V-set and immunoglobulin domain containing 10)
- UBD (ubiquitin like modifier D)
- FER (FER tyrosine kinase)
- LSAMP (limbic system associated membrane protein)
- YWHAH (tyrosine 3-monooxygenase/tryptophan 5-monooxygenase activation protein eta)
- IFNA14 (interferon alpha 14)
- FGFR4 (fibroblast growth factor receptor 4)
- SPTBN5 (spectrin beta, non-erythrocytic 5)
- YWHAQ (tyrosine 3-monooxygenase/tryptophan 5-monooxygenase activation protein theta)
- KALRN (kalirin RhoGEF kinase)
- HLA-H (major histocompatibility complex, class I, H (pseudogene))
- STAT3 (signal transducer and activator of transcription 3)
- ATM (ATM serine/threonine kinase)
- LILRB5 (leukocyte immunoglobulin like receptor B5)
- YWHAB (tyrosine 3-monooxygenase/tryptophan 5-monooxygenase activation protein beta)
- MUSK (muscle associated receptor tyrosine kinase)
- TRDC (T cell receptor delta constant)
- ALPK2 (alpha kinase 2)
- IFNA17 (interferon alpha 17)
- IFNA6 (interferon alpha 6)
- HLA-DMA (major histocompatibility complex, class II, DM alpha)
- GRB2 (growth factor receptor bound protein 2)
- TRGC1 (T cell receptor gamma constant 1)
- ARHGEF4 (Rho guanine nucleotide exchange factor 4)
- HLA-DRB1 (major histocompatibility complex, class II, DR beta 1)
- KIR3DS1 (killer cell immunoglobulin like receptor, three Ig domains and short cytoplasmic tail 1)
- TRBC2 (T cell receptor beta constant 2)
- UBC (ubiquitin C)
- YWHAE (tyrosine 3-monooxygenase/tryptophan 5-monooxygenase activation protein epsilon)
- CD300C (CD300c molecule)
- ITGA4 (integrin subunit alpha 4)
- PDGFRL (platelet derived growth factor receptor like)
- YWHAZ (tyrosine 3-monooxygenase/tryptophan 5-monooxygenase activation protein zeta)
- TMIGD1 (transmembrane and immunoglobulin domain containing 1)
- IFNW1 (interferon omega 1)
- HLA-DRB4 (major histocompatibility complex, class II, DR beta 4)
- MYBPHL (myosin binding protein H like)
- VCAM1 (vascular cell adhesion molecule 1)
- ALPK3 (alpha kinase 3)
- HLA-B (major histocompatibility complex, class I, B)
- PFAS (phosphoribosylformylglycinamidine synthase)
- B2M (beta-2-microglobulin)
- TRGC2 (T cell receptor gamma constant 2)
